Organism: Saccharomyces cerevisiae S288C
Source: Saccharomyces Genome Database phenotype annotations

Genes whose perturbation gives this phenotype (85):
- PPM1 (leucine carboxy methyltransferase): null, systematic mutation set PMID:15883373
- VPS4 (AAA family ATPase VPS4): null, systematic mutation set PMID:15883373
- RPL34B (60S ribosomal protein eL34 RPL34B): null, systematic mutation set PMID:15883373
- TEP1 (putative phosphatidylinositol-3,4,5-trisphosphate 3-phosphatase): null, homozygous diploid PMID:11070083
- ACT1 (actin): null, heterozygous diploid, systematic mutation set PMID:15883373
- DIA4 (putative serine--tRNA ligase DIA4): null, systematic mutation set PMID:15883373
- PBI2 (Pbi2p): null, systematic mutation set PMID:15883373
- MIR1 (Mir1p): null, systematic mutation set PMID:15883373
- PTC1 (type 2C protein phosphatase PTC1): null, systematic mutation set PMID:15883373
- SPF1 (ion-transporting P-type ATPase SPF1): null, systematic mutation set PMID:15883373
- VMS1 (Vms1p): null, systematic mutation set PMID:15883373
- CCZ1 (Ccz1p): null, systematic mutation set PMID:15883373
- RRD1 (peptidylprolyl isomerase RRD1): null, systematic mutation set PMID:15883373
- YNR014W (uncharacterized protein): null, systematic mutation set PMID:15883373
- RPL43B (60S ribosomal protein eL43 RPL43B): null, systematic mutation set PMID:15883373
- ERV14 (cornichon family protein): null, systematic mutation set PMID:15883373
- YLR252W: null, homozygous diploid, competitive growth PMID:16738548
- FYV5 (Fyv5p): null, systematic mutation set PMID:15883373
- YDR114C (uncharacterized protein): null, systematic mutation set PMID:15883373
- CKA2 (casein kinase 2 catalytic subunit CKA2): null, systematic mutation set PMID:15883373
- CCS1 (copper chaperone CCS1): null, systematic mutation set PMID:15883373
- YDR042C (uncharacterized protein): null, systematic mutation set PMID:15883373
- HAP5 (Hap5p): null, systematic mutation set PMID:15883373
- FAR8 (Far8p): null, systematic mutation set PMID:15883373
- RSC2 (Rsc2p): null, systematic mutation set PMID:15883373
- INH1 (ATPase inhibitor): null, systematic mutation set PMID:15883373
- APL5 (Apl5p): null, systematic mutation set PMID:15883373
- SAC7 (GTPase-activating protein SAC7): null, systematic mutation set PMID:15883373
- VPS28 (ESCRT-I subunit protein VPS28): null, systematic mutation set PMID:15883373
- IRC21 (Irc21p): null, systematic mutation set PMID:15883373
- YMR084W (putative glutamine--fructose-6-phosphate transaminase): null, systematic mutation set PMID:15883373
- RNR4 (ribonucleotide-diphosphate reductase subunit RNR4): null, systematic mutation set PMID:15883373
- VPS75 (Vps75p): null, systematic mutation set PMID:15883373
- VPS27 (ESCRT-0 subunit protein VPS27): null, systematic mutation set PMID:15883373
- PLC1 (phosphatidylinositol phospholipase C): null, classical genetics PMID:9346907
- YUR1 (mannosyltransferase YUR1): null, systematic mutation set PMID:15883373
- MSS4 (1-phosphatidylinositol-4-phosphate 5-kinase): overexpression, classical genetics PMID:9346907
- TPS1 (alpha,alpha-trehalose-phosphate synthase (UDP-forming) TPS1): null, systematic mutation set PMID:15883373
- VPS51 (Vps51p): null, systematic mutation set PMID:15883373
- MSH1 (mismatch repair ATPase MSH1): null, systematic mutation set PMID:15883373
- OPI8 (Dubious open reading frame; unlikely to encode a functional protein, based on available experimental and comparative sequence data; partially overlaps verified gene DID2/YKR035W-A): null, systematic mutation set PMID:15883373
- EAP1 (Eap1p): null, systematic mutation set PMID:15883373
- DFG5 (putative mannan endo-1,6-alpha-mannosidase): null, systematic mutation set PMID:15883373
- RPL20B (60S ribosomal protein eL20 RPL20B): null, systematic mutation set PMID:15883373
- VPS20 (ESCRT-III subunit protein VPS20): null, systematic mutation set PMID:15883373
- SCS2 (phosphatidylinositol-binding protein SCS2): null, systematic mutation set PMID:15883373
- VPS29 (retromer subunit VPS29): null, systematic mutation set PMID:15883373
- VPH2 (Vph2p): null, systematic mutation set PMID:15883373
- VIP1 (inositol polyphosphate kinase VIP1): null, systematic mutation set PMID:15883373
- SOV1 (Sov1p): null, systematic mutation set PMID:15883373
- MPD1 (protein disulfide isomerase MPD1): null, systematic mutation set PMID:15883373
- LSM6 (U4/U6-U5 snRNP complex subunit LSM6): null, systematic mutation set PMID:15883373
- BNI1 (formin BNI1): null, systematic mutation set PMID:15883373
- MEC3 (Mec3p): null, systematic mutation set PMID:15883373
- TUF1 (translation elongation factor Tu): null, systematic mutation set PMID:15883373
- BUD21 (Bud21p): null, systematic mutation set PMID:15883373
- YNL040W (putative alanine--tRNA ligase): null, systematic mutation set PMID:15883373
- TVP18 (Tvp18p): null, systematic mutation set PMID:15883373
- FPK1 (serine/threonine protein kinase FPK1): null, systematic mutation set PMID:15883373
- VMA13 (H(+)-transporting V1 sector ATPase subunit H): null, systematic mutation set PMID:15883373
- RPS8A (40S ribosomal protein eS8 RPS8A): null, systematic mutation set PMID:15883373
- RPL12B (60S ribosomal protein uL11 RPL12B): null, systematic mutation set PMID:15883373
- GIN4 (protein kinase GIN4): null, systematic mutation set PMID:15883373
- VPS35 (retromer subunit VPS35): null, systematic mutation set PMID:15883373
- NBP2 (adaptor protein NBP2): null, systematic mutation set PMID:15883373
- VPS38 (Vps38p): null, systematic mutation set PMID:15883373
- POC4 (Poc4p): null, systematic mutation set PMID:15883373
- MDM34 (ERMES complex subunit MDM34): null, systematic mutation set PMID:15883373
- RRM3 (DNA helicase): null, systematic mutation set PMID:15883373
- YNR005C: null, systematic mutation set PMID:15883373
- MRP7 (mitochondrial 54S ribosomal protein bL27m MRP7): null, systematic mutation set PMID:15883373
- OCT1 (metalloendopeptidase): null, systematic mutation set PMID:15883373
- SOD1 (superoxide dismutase SOD1): null, systematic mutation set PMID:15883373
- ALF1 (Alf1p): null, systematic mutation set PMID:15883373
- SEM1 (proteasome regulatory particle lid subunit SEM1): null, systematic mutation set PMID:15883373
- YLR358C (uncharacterized protein): null, systematic mutation set PMID:15883373
- YDL118W: null, systematic mutation set PMID:15883373
- MDM30 (SCF ubiquitin ligase complex subunit MDM30): null, systematic mutation set PMID:15883373
- GET1 (GET complex subunit GET1): null, systematic mutation set PMID:15883373
- FAR11 (Far11p): null, systematic mutation set PMID:15883373
- BUD20 (Bud20p): null, systematic mutation set PMID:15883373
- MOG1 (Ran GTPase-binding protein MOG1): null, systematic mutation set PMID:15883373
- PTC6 (type 2C protein phosphatase PTC6): null, systematic mutation set PMID:15883373
- MRPL25 (mitochondrial 54S ribosomal protein mL59 MRPL25): null, systematic mutation set PMID:15883373
- PIH1 (Pih1p): null, systematic mutation set PMID:15883373

Phenotype: resistance to chemicals: increased (wortmannin)
Parent terms: is a resistance to chemicals: increased
